Organism: Bos taurus
Source: Gene Ontology annotations
Aspect: biological process
Evidence codes: IBA biological aspect of ancestor; IEA electronic annotation

Genes annotated directly (2):
- ANKRD53 (ankyrin repeat domain 53): involved in, IEA; IBA
- DCDC1 (doublecortin domain containing 1): involved in, IEA; IBA

Further genes annotated to more specific terms (5):
ARF6 ECT2 KIF20B NUP62 WNK1

GO term: regulation of mitotic cytokinesis
Any process that modulates the frequency, rate or extent of mitotic cytokinesis.
Identifier: GO:1902412
Synonyms: regulation of cytokinesis after mitosis
Parent terms: is a regulation of cytokinesis
Regulates: regulates mitotic cytokinesis
Child terms with annotated genes: regulation of mitotic cytokinetic process (4); positive regulation of mitotic cytokinesis (5)
